# GTPase regulator activity (GO:0030695)

Organism: Danio rerio
Source: FishEnrichr library GO Molecular Function 2018
Set type: genes annotated to a Gene Ontology molecular function

Genes (100):
zgc:63863, rabgap1, ophn1, grtp1b, tbc1d20, arhgap19, sec23b, ralgapb, si:dkey-151m15, tbc1d22b, tbc1d30, arhgap31, sh3bp4a, sgsm1b, stxbp5b, tbc1d16, rtknb, arhgap46a, ralbp1, adprh, ric8b, sgsm3, tbc1d15, arhgap18, nup50,
tbc1d2, evi5b, LOC569534, sh3bp1, ralgapa1, tbc1d8, tbc1d12b, tbc1d2b, depdc5, tbc1d12a, srgap2, si:dkeyp-69c1, usp6nl, llgl1, sec23a, preb, si:ch1073-55a19, tsc2, arhgap32a, rab3gap1, ric8a, arhgap17a, tbc1d9, arhgap33, wnt11,
rgs8, evi5a, grtp1a, tbc1d25, arhgap10, ranbp3b, llgl2, tagapa, tbc1d10ab, si:ch211-215c18, sgsm2, stxbp5l, tbc1d4, tbc1d10aa, ranbp3a, tbc1d9b, arhgap17b, sgsm1a, tbc1d10c, si:ch211-266k8, ralgapa2, si:dkeyp-19e1, tbck, thy1, si:ch211-114m9,
arfgap3, tbc1d14, si:ch211-239f4, si:ch211-218g4, tbcd, arfgap2, rabgap1l, si:ch211-195b15, arhgap32b, arhgap42a, ocrl, tbc1d22a, stxbp5a, tbc1d17, arhgap39, si:dkey-238d18, plcd4a, si:dkey-94f20, arhgap20b, tbc1d1, chn1, ranbp1, tbc1d5, arhgap44b, arhgap20
